U-box domain containing (UBOX)
Homo sapiens, HGNC gene groups

Identifier: HGNC group 365

Members (7):
- PPIL2 (peptidylprolyl isomerase like 2)
- PRPF19 (pre-mRNA processing factor 19)
- STUB1 (STIP1 homology and U-box containing protein 1)
- UBE4A (ubiquitination factor E4A)
- UBE4B (ubiquitination factor E4B)
- UBOX5 (U-box domain containing 5)
- WDSUB1 (WD repeat, sterile alpha motif and U-box domain containing 1)
